Organism: Homo sapiens
Source: Enrichr library DisGeNET
Set type: genes associated with a disease
Resource: https://www.disgenet.org

Genes (138):
- VEGFA (vascular endothelial growth factor A)
- ETS1 (ETS proto-oncogene 1, transcription factor)
- SLC5A5 (solute carrier family 5 member 5)
- BRS3 (bombesin receptor subtype 3)
- SSTR4 (somatostatin receptor 4)
- GGT1 (gamma-glutamyltransferase 1)
- CNTN6 (contactin 6)
- ACKR3 (atypical chemokine receptor 3)
- MIR30A (microRNA 30a)
- PCNX2 (pecanex 2)
- CETP (cholesteryl ester transfer protein)
- FGF13 (fibroblast growth factor 13)
- BRCA1 (BRCA1 DNA repair associated)
- LINC00609 (long independently transcribed non-coding RNA 609)
- SPATA13 (spermatogenesis associated 13)
- WWOX (WW domain containing oxidoreductase)
- GORASP1 (golgi reassembly stacking protein 1)
- APEX1 (apurinic/apyrimidinic endodeoxyribonuclease 1)
- VEGFD (vascular endothelial growth factor D)
- MET (MET proto-oncogene, receptor tyrosine kinase)
- FGF2 (fibroblast growth factor 2)
- GSTT1 (glutathione S-transferase theta 1)
- ADRA1A (adrenoceptor alpha 1A)
- TPO (thyroid peroxidase)
- TERT (telomerase reverse transcriptase)
- KDR (kinase insert domain receptor)
- GGTLC3 (gamma-glutamyltransferase light chain family member 3)
- MMP2 (matrix metallopeptidase 2)
- CD274 (CD274 molecule)
- EGFR (epidermal growth factor receptor)
- SLC2A1 (solute carrier family 2 member 1)
- CXCR6 (C-X-C motif chemokine receptor 6)
- NME1 (NME/NM23 nucleoside diphosphate kinase 1)
- PJA2 (praja ring finger ubiquitin ligase 2)
- HSPB3 (heat shock protein family B (small) member 3)
- ZNF395 (zinc finger protein 395)
- HLA-C (major histocompatibility complex, class I, C)
- UGT1A1 (UDP glucuronosyltransferase family 1 member A1)
- GRK5 (G protein-coupled receptor kinase 5)
- NRAS (NRAS proto-oncogene, GTPase)
- SLC26A4 (solute carrier family 26 member 4)
- PTTG1 (PTTG1 regulator of sister chromatid separation, securin)
- DICER1 (dicer 1, ribonuclease III)
- MAP2K7 (mitogen-activated protein kinase kinase 7)
- ERBB2 (erb-b2 receptor tyrosine kinase 2)
- VDR (vitamin D receptor)
- XRCC1 (X-ray repair cross complementing 1)
- THRB (thyroid hormone receptor beta)
- GRK2 (G protein-coupled receptor kinase 2)
- VAV3 (vav guanine nucleotide exchange factor 3)
- MIR20A (microRNA 20a)
- TP53 (tumor protein p53)
- SF3B6 (splicing factor 3b subunit 6)
- H2AX (H2A.X variant histone)
- EFNB2 (ephrin B2)
- ARHGAP24 (Rho GTPase activating protein 24)
- TP73 (tumor protein p73)
- LAMTOR2 (late endosomal/lysosomal adaptor, MAPK and MTOR activator 2)
- BRAF (B-Raf proto-oncogene, serine/threonine kinase)
- DIRC3 (disrupted in renal carcinoma 3)
- GPR42 (G protein-coupled receptor 42)
- PAX8 (paired box 8)
- L1CAM (L1 cell adhesion molecule)
- FN1 (fibronectin 1)
- NRG1 (neuregulin 1)
- PIK3CD (phosphatidylinositol-4,5-bisphosphate 3-kinase catalytic subunit delta)
- NKX2-1 (NK2 homeobox 1)
- TCHP (trichoplein keratin filament binding)
- NCAM1 (neural cell adhesion molecule 1)
- DIO2 (iodothyronine deiodinase 2)
- RENBP (renin binding protein)
- ATM (ATM serine/threonine kinase)
- PPARG (peroxisome proliferator activated receptor gamma)
- HLA-DOA (major histocompatibility complex, class II, DO alpha)
- MDM2 (MDM2 proto-oncogene)
- GGT2P (gamma-glutamyltransferase 2, pseudogene)
- S100A9 (S100 calcium binding protein A9)
- TCEAL4 (transcription elongation factor A like 4)
- GGTLC4P (gamma-glutamyltransferase light chain 4 pseudogene)
- TRAF3IP2 (TRAF3 interacting protein 2)
- FOXE1 (forkhead box E1)
- TP53BP1 (tumor protein p53 binding protein 1)
- CAV1 (caveolin 1)
- TG (thyroglobulin)
- TXNIP (thioredoxin interacting protein)
- TKTL1 (transketolase like 1)
- PIK3CB (phosphatidylinositol-4,5-bisphosphate 3-kinase catalytic subunit beta)
- ALK (ALK receptor tyrosine kinase)
- CDKN2A (cyclin dependent kinase inhibitor 2A)
- RELA (RELA proto-oncogene, NF-kB subunit)
- SYT1 (synaptotagmin 1)
- XRCC3 (X-ray repair cross complementing 3)
- TAS2R38 (taste 2 receptor member 38)
- PARP1 (poly(ADP-ribose) polymerase 1)
- PTEN (phosphatase and tensin homolog)
- HIF1A (hypoxia inducible factor 1 subunit alpha)
- GGTLC5P (gamma-glutamyltransferase light chain 5 pseudogene)
- MTHFR (methylenetetrahydrofolate reductase)
- WNK1 (WNK lysine deficient protein kinase 1)
- PTGDS (prostaglandin D2 synthase)
- TSHR (thyroid stimulating hormone receptor)
- CTLA4 (cytotoxic T-lymphocyte associated protein 4)
- UGT1A (UDP glucuronosyltransferase family 1 member A complex locus)
- LGALS3 (galectin 3)
- NAT2 (N-acetyltransferase 2)
- IGF1 (insulin like growth factor 1)
- WDR3 (WD repeat domain 3)
- CDK2AP2 (cyclin dependent kinase 2 associated protein 2)
- IGF1R (insulin like growth factor 1 receptor)
- SST (somatostatin)
- MCM7 (minichromosome maintenance complex component 7)
- CD44 (CD44 molecule (IN blood group))
- RAP1GAP (RAP1 GTPase activating protein)
- LOC110806263
- TWIST1 (twist family bHLH transcription factor 1)
- F9 (coagulation factor IX)
- XRCC2 (X-ray repair cross complementing 2)
- RET (ret proto-oncogene)
- CNTN5 (contactin 5)
- PIK3CA (phosphatidylinositol-4,5-bisphosphate 3-kinase catalytic subunit alpha)
- LOX (lysyl oxidase)
- SUB1 (SUB1 regulator of transcription)
- GPX3 (glutathione peroxidase 3)
- VHL (von Hippel-Lindau tumor suppressor)
- PROM1 (prominin 1)
- LPAR2 (lysophosphatidic acid receptor 2)
- UGT1A3 (UDP glucuronosyltransferase family 1 member A3)
- CCDC6 (coiled-coil domain containing 6)
- PIK3CG (phosphatidylinositol-4,5-bisphosphate 3-kinase catalytic subunit gamma)
- CTNNBL1 (catenin beta like 1)
- PTTG1IP (PTTG1 interacting protein)
- ADRA2B (adrenoceptor alpha 2B)
- FOXP3 (forkhead box P3)
- RPP14 (ribonuclease P/MRP subunit p14)
- TCP1 (t-complex 1)
- IGFBP3 (insulin like growth factor binding protein 3)
- PTCH1 (patched 1)
- EDNRA (endothelin receptor type A)

Set: Differentiated Thyroid Gland Carcinoma
